# GO0006956 complement activation

Organism: Homo sapiens
Source: miEAA, miRWalk GO mature

microRNAs (10):
- hsa-miR-146a-5p
- hsa-miR-10a-5p
- hsa-miR-425-5p
- hsa-miR-98-5p
- hsa-miR-142-3p
- hsa-miR-335-5p
- hsa-miR-18a-3p
- hsa-miR-181a-5p
- hsa-miR-26b-5p
- hsa-miR-193b-3p
